# Kidney_CT1_Fibroblast

Organism: Homo sapiens
Source: Harmonizome dataset HuBMAP ASCT+B Augmented with RNA-seq Coexpression
Set type: cell type
Association: gene-cell type associations from curated genetic association studies
Measurement: association by various assays and literature curation

Genes (8):
- COL4A1 (collagen type IV alpha 1 chain)
- COL1A1 (collagen type I alpha 1 chain)
- COL1A2 (collagen type I alpha 2 chain)
- C7 (complement C7)
- DCN (decorin)
- ZEB2 (zinc finger E-box binding homeobox 2)
- VIM (vimentin)
- LUM (lumican)
